Organism: Homo sapiens
Source: Enrichr library PFOCR Pathways 2023
Set type: genes read from a pathway figure of a published paper
Resource: https://pfocr.wikipathways.org/

Genes (20):
- CCN1 (cellular communication network factor 1)
- NF2 (NF2, moesin-ezrin-radixin like (MERLIN) tumor suppressor)
- TEAD4 (TEA domain transcription factor 4)
- ERBB3 (erb-b2 receptor tyrosine kinase 3)
- LATS1 (large tumor suppressor kinase 1)
- BRD4 (bromodomain containing 4)
- GRB2 (growth factor receptor bound protein 2)
- TEAD3 (TEA domain transcription factor 3)
- BRAF (B-Raf proto-oncogene, serine/threonine kinase)
- TAFAZZIN (tafazzin, phospholipid-lysophospholipid transacylase)
- CCN2 (cellular communication network factor 2)
- TEAD2 (TEA domain transcription factor 2)
- MOB3B (MOB kinase activator 3B)
- TBK1 (TANK binding kinase 1)
- AXL (AXL receptor tyrosine kinase)
- MST1 (macrophage stimulating 1)
- ZEB1 (zinc finger E-box binding homeobox 1)
- TEAD1 (TEA domain transcription factor 1)
- EGFR (epidermal growth factor receptor)
- LATS2 (large tumor suppressor kinase 2)

Gene set: PMC6557283 F1
Study: PMC6557283
